# arachidonic acid 14,15-epoxygenase activity (GO:0008404)

Organism: Homo sapiens
Source: miEAA, GO Annotations indirect mature

microRNAs (2):
hsa-let-7b-5p, hsa-miR-9-5p
